VCX2 (Homo sapiens): relations recorded in curated interaction databases

VCX2 interacts with BEND7 (BioGRID) [PMID 32296183]; DDIT4L (BioGRID) [PMID 32296183]; GSC2 (BioGRID) [PMID 32296183]; MACROH2A1 (BioGRID) [PMID 32296183]; MEOX2 (BioGRID) [PMID 32296183]; PAX6 (BioGRID) [PMID 32296183]; STAC3 (BioGRID) [PMID 32296183]; THAP1 (BioGRID) [PMID 32296183]; ZNF526 (BioGRID) [PMID 32296183].